Gene list: retinal vein occlusion
Species: Homo sapiens
Database: Harmonizome dataset DISEASES Text-mining Gene-Disease Association Evidence Scores
Set type: disease
Association: gene-disease associations from automated text-mining of biomedical literature
Measurement: association by text-mining

Genes (79):
VEGFA, F5, MTHFR, SERPINC1, PROS1, F2, PLAT, AQP12A, LOXL1, VKORC1, IL6, PLG, ICAM1, ICAM4, OCLN, KCNJ10, PROCR, MFAP2, FGF2, SERPINA10, SNRNP40, F8, CCL2, SCNN1D, POU2F3,
PPBP, FBLN2, AQP9, GIPC1, LTBP1, GSAP, PLCG2, CDSN, NRP1, HPSE2, LTBP3, HRG, LTBP2, POLL, DDIT4, KDR, ITGA2, SERPINE1, EHF, FMOD, PIGF, IGLL5, PGF, PRB3, PDGFC,
MYOC, WDR20, HEY1, DHDH, VIT, SIX3, F12, VWF, CXCL10, OR10K1, MTAP, CBS, NDP, SEBOX, LOX, PADI4, EDN1, IL18, TRAF3, FRZB, CRP, SRCIN1, CALCR, VEGFB, IL31RA,
CPB2, IVD, SERPIND1, PF4
